Gene set: PMC3435461-NIHMS371530-supplement-18.xlsx-dbCoal 3 0 Uncollapsed DOWN xls-Unnamed 1
Species: Homo sapiens
Database: Enrichr library Rummagene signatures
Study: PMC3435461
Set type: gene sets mined from supplementary tables of open-access papers
Resource: https://rummagene.com/

Labelled down (172):
ABCA2, ABI1, ADAMTS12, ADIPOR1, AGPAT4, ALCAM, AP1B1, APC, ARG2, ARHGAP17, ARHGEF2, ARID3B, ARIH1, ARPC5, ATP2B1, ATP6V0A1, BABAM1, BCL2L10, BCL2L11, BCL6, BRD2, BRD3, BSG, BTG2, CAMK1D,
CBR1, CCDC69, CDC25A, CEBPB, CEP85, CKAP4, CNN3, CPM, CREM, CTLA4, CXCR4, DES, DLG1, DNAJB9, DUSP2, DUSP5, E2F5, EGR2, EGR3, EHD4, EIF4G2, EIF5, ENTPD4, ETV5, FGF6,
FOSL2, FSCN1, FURIN, GMDS, GNAI2, GPA33, HBEGF, HBZ, HPX, HSD17B1, HSPA9, IFT38, IFT57, ING3, INPP5B, IP6K2, IPCEF1, IRF7, ITPKB, JPH2, JUN, KAT5, KLC1, KLF11, KLF7,
KLHL11, KRAS, KRT4, LHPP, LMCD1, MAB21L2, MB, MBNL1, MDK, MGAT5, MOGAT2, MTM1, N4BP1, NAGLU, NCKAP1, NCOR2, NDST2, NEUROD2, NOD2, NPHP1, NPR3, NR1D2, NR4A1, NR4A2, NR4A3,
OCRL, OTUD3, PCYT2, PDCD4, PHC2, PHF21A, PITPNC1, PLK2, POLR3G, PPM1B, PPP1R12A, PPP2R2B, RANBP9, RCAN1, REL, RELB, RNF146, RNF17, RPS6KA3, SAT1, SCARB1, SCN2B, SDC4, SERPINE2, SH3BGRL,
SH3GL1, SH3GL3, SLC1A5, SLC27A6, SLC38A2, SLC3A2, SLC6A12, SLC6A6, SMC4, SMC6, SMPD3, SNX10, SPINK2, SPRED2, SSR2, STAT3, STIMATE, STK17B, STX3, STX5, SUN1, SVIL, TAPBP, TCF12, TESC,
THOC2, TLK1, TMPRSS4, TNFRSF9, TOP1, TP53, TP63, TPH1, TSPAN1, TSPAN15, UBE2B, UCP2, VAMP2, WAC, WDR62, XBP1, ZC3H12A, ZDHHC18, ZFAND5, ZFAND6, ZNF148, ZNF423
